ESC/E(Z) complex (GO:0035098)
Danio rerio, FishEnrichr library GO Cellular Component 2018

Set type: genes annotated to a Gene Ontology cellular component

Genes (11):
eed, suz12a, phf1, jarid2b, mtf2, ezh2, aebp2, rbbp4, suz12b, phf19, rbbp7
